# Primary adrenal insufficiency

Organism: Homo sapiens
Source: Human Phenotype Ontology gene annotations

Insufficient production of steroid hormones (primarily cortisol) by the adrenal glands as a result of a primary defect in the glands themselves.

Genes with this phenotype in their diseases (22):
- ABCD1 (ATP binding cassette subfamily D member 1): Adrenomyeloneuropathy (ORPHA:139399, occasional); X-linked cerebral adrenoleukodystrophy (ORPHA:139396, very frequent); adrenoleukodystrophy (OMIM:300100)
- AIRE (autoimmune regulator): autoimmune polyendocrine syndrome type 1 (OMIM:240300, 15/15); Autoimmune polyendocrinopathy type 1 (ORPHA:3453, very frequent)
- CYP11A1 (cytochrome P450 family 11 subfamily A member 1): 46,XY difference of sex development-adrenal insufficiency due to CYP11A1 deficiency (ORPHA:168558, very frequent); Inherited isolated adrenal insufficiency due to partial CYP11A1 deficiency (ORPHA:289548, very frequent)
- CYP17A1 (cytochrome P450 family 17 subfamily A member 1): Congenital adrenal hyperplasia due to 17-alpha-hydroxylase deficiency (ORPHA:90793, occasional)
- GLI3 (GLI family zinc finger 3): Pallister-Hall syndrome (ORPHA:672, occasional)
- HSD17B4 (hydroxysteroid 17-beta dehydrogenase 4): d-bifunctional protein deficiency (OMIM:261515, 1/2)
- MRPS7 (mitochondrial ribosomal protein S7): combined oxidative phosphorylation deficiency 34 (OMIM:617872, 1/2)
- NR0B1 (nuclear receptor subfamily 0 group B member 1): X-linked adrenal hypoplasia congenita (OMIM:300200); X-linked adrenal hypoplasia congenita (ORPHA:95702, frequent)
- PEX1 (peroxisomal biogenesis factor 1): Neonatal adrenoleukodystrophy (ORPHA:44, very frequent); Zellweger syndrome (ORPHA:912, occasional)
- PEX10 (peroxisomal biogenesis factor 10): Neonatal adrenoleukodystrophy (ORPHA:44, very frequent); Zellweger syndrome (ORPHA:912, occasional)
- PEX11B (peroxisomal biogenesis factor 11 beta): Neonatal adrenoleukodystrophy (ORPHA:44, very frequent); Zellweger syndrome (ORPHA:912, occasional)
- PEX12 (peroxisomal biogenesis factor 12): Neonatal adrenoleukodystrophy (ORPHA:44, very frequent); Zellweger syndrome (ORPHA:912, occasional)
- PEX13 (peroxisomal biogenesis factor 13): Neonatal adrenoleukodystrophy (ORPHA:44, very frequent); Zellweger syndrome (ORPHA:912, occasional)
- PEX14 (peroxisomal biogenesis factor 14): Neonatal adrenoleukodystrophy (ORPHA:44, very frequent); Zellweger syndrome (ORPHA:912, occasional)
- PEX16 (peroxisomal biogenesis factor 16): Neonatal adrenoleukodystrophy (ORPHA:44, very frequent); Zellweger syndrome (ORPHA:912, occasional)
- PEX19 (peroxisomal biogenesis factor 19): Neonatal adrenoleukodystrophy (ORPHA:44, very frequent); Zellweger syndrome (ORPHA:912, occasional)
- PEX2 (peroxisomal biogenesis factor 2): Neonatal adrenoleukodystrophy (ORPHA:44, very frequent); Zellweger syndrome (ORPHA:912, occasional)
- PEX26 (peroxisomal biogenesis factor 26): Neonatal adrenoleukodystrophy (ORPHA:44, very frequent); Zellweger syndrome (ORPHA:912, occasional)
- PEX3 (peroxisomal biogenesis factor 3): Neonatal adrenoleukodystrophy (ORPHA:44, very frequent); Zellweger syndrome (ORPHA:912, occasional)
- PEX5 (peroxisomal biogenesis factor 5): Neonatal adrenoleukodystrophy (ORPHA:44, very frequent); Zellweger syndrome (ORPHA:912, occasional)
- PEX6 (peroxisomal biogenesis factor 6): Neonatal adrenoleukodystrophy (ORPHA:44, very frequent); Zellweger syndrome (ORPHA:912, occasional)
- TCTN3 (tectonic family member 3): Orofaciodigital syndrome type 4 (ORPHA:2753, occasional)

Identifier: HP:0008207
Synonyms: Adrenocortical insufficiency; Primary adrenocortical failure
Parent terms: is a Adrenal insufficiency
